# MP_ABNORMAL_GRANULOCYTE_MONOCYTE_PROGENITOR_CELL_MORPHOLOGY

Organism: Mus musculus
Source: MSigDB 2026.2.Mm, Mammalian Phenotype Ontology

any structural anomaly of a hematopoietic progenitor cell that is committed to the granulocyte and monocyte lineages; these cells are CD123-positive, and do not express Gata1 or Gata2 but do express C/EBPa, and Pu.1

Members (14):
Ang Angptl7 Bloc1s2 Crbn Dhfr Ercc1 Fanci Ifng Kras Ociad1 Pdia6 Rnase2a Tcim Zfand2b

Exact source: MP:0013694
